# leukotriene transport

Organism: Sus scrofa
Source: Gene Ontology annotations
Aspect: biological process
Evidence codes: IEA electronic annotation

The directed movement of leukotrienes into, out of or within a cell, or between cells, by means of some agent such as a transporter or pore. Leukotrienes are linear C20 endogenous metabolites of arachidonic acid (icosa-5,8,11,14-tetraenoic acid) containing a terminal carboxy function and four or more double bonds (three or more of which are conjugated) as well as other functional groups.

Genes annotated directly: involved in, IEA (5):
ABCC10, ABCC11, ABCC2, ABCC3, ABCC6

Identifier: GO:0071716
Parent terms: is a icosanoid transport
